# apical complex

Organism: Homo sapiens
Source: Harmonizome dataset COMPARTMENTS Text-mining Protein Localization Evidence Scores
Set type: cellular component
Association: protein-cellular component associations from automated text-mining of biomedical literature
Measurement: association by text-mining

A group of cytoskeletal structures and associated membrane-bounded organelles found at the anterior end of adult obligate intracellular protozoan parasites in the phylum Apicomplexa. The apical complex is involved in attachment to and penetration of the host cell, and in parasite proliferation. (Gene Ontology, GO_0020007)

Genes (1110):
CFTR, AQP2, DNAH8, ABCB1, ABCC2, TJP1, SLC26A4, AQP5, MUC1, AVP, PIGR, NHERF1, OCLN, ABCG2, LRP2, SLC10A2, KCNJ1, FGF4, SLC26A6, SLC26A3, EZR, AQP3, AQP1, SLC9A3, SHH,
TRPV5, FGF8, ABCC3, SLC12A1, PALS1, PARD6A, CDH1, ALPP, SCNN1A, TG, SI, ABCC4, ALPL, ALPG, ZP2, CUBN, PTH, CLDN1, HSPD1, SLC11A2, CLDN7, CD79A, ANPEP, TRPV6, ALB,
DPP4, NHERF2, SLC2A2, ABCC1, PDZK1, SLC22A8, NOTCH1, KCNQ1, MRPS7, RHBG, RHCG, TF, HOXD13, KCNMA1, ABCB11, ATP4A, MSN, ATP12A, FGF10, WNK4, P2RY2, FTH1, FTL, STX3, SLC15A1,
ATP11A, AQP4, PATJ, SCNN1B, MUC4, SLC22A11, KLK3, ABCG5, NUMB, SLC22A12, COX5A, UPK1B, UPK2, RAB11A, SLCO2B1, SLC4A4, SGK1, SLCO1B1, CNTN1, RDX, SLC2A9, MSX2, CALCOCO2, LCT, FGF1,
CA2, ABCB4, CD99, MUC5B, MSX1, FN1, ACP3, GNAT3, ABCG8, UPK3A, CLCA1, SCNN1G, SLC10A1, DMBT1, INS, SLC22A9, SLC12A3, UPK1A, MUC2, MGAM, EN1, CLCA4, CLDN4, CBLIF, CLCA2,
HOXD11, TFRC, FCGRT, MYO5B, ITGA2, MAL, CALM1, CDC42, SLC5A8, CALM2, TPO, CALM3, CDH2, SLC34A1, MUC16, KCNE3, SLC3A1, NPC1L1, CAV1, SLC39A4, TOB1, SLC22A6, SLC5A4, SLC36A1, CD55,
SLC16A3, CRB1, SLC26A9, SLC26A7, CEACAM1, CALB1, ATP6V1B1, NEDD4L, SLCO1B3, ATP6V0A1, CYP3A4, SLC23A1, SLC6A19, CLDN3, CXCL8, AVPR2, ICAM1, SLC22A10, SLC4A9, SLC5A12, DSPP, TRO, TJP2, IL1B, PRSS8,
ACE, SLC5A5, SLC46A1, ADCY2, VANGL2, WNT7A, EGFR, KCNJ10, SLC15A2, AQP8, MAL2, APEH, OSGEP, CCK, RAB8A, TGFB1, CALCA, SLC22A1, SLC9A2, KCNN4, SLC29A2, SLCO4A1, NHERF4, PARD3, TAP1,
SLC28A1, SLC40A1, SLC47A1, SLC34A2, MYO7A, AP1M2, AQP7, ATP6V0A4, TLR5, DNAJC22, NR1H4, CRB3, FGF7, TNF, KCNE2, GP2, SLC4A2, SLCO1C1, SLC16A8, ALPI, SLC2A1, SCARB1, MYO6, KLK1, HEPH,
AFDN, CD9, ANXA13, KRT7, SLC28A2, GUCY2C, CGN, UMOD, IGF1, REN, LGALS3, ANO1, SLC26A1, PIGA, SLC4A1, CEACAM7, BMP4, CD44, ANXA2, RHCE, LMX1A, SLC51A, VIP, MNX1, GGT1,
TALDO1, NPR1, MUC13, TRPM6, KCNQ4, IL1A, ABCA1, LYZ, PLS1, FABP6, SLC30A1, WWC1, KNG1, NPPA, ATP2B2, SLC16A7, SLC16A1, SLC16A4, TRPV4, CLTRN, SHC4, NECTIN1, SPP1, LAP3, PARD6B,
RGS18, DLX6, SLC13A2, SLC39A8, SLC22A2, SHROOM3, SCRIB, RAC1, DUOX1, SLC20A2, BMP2, RAC3, DNM2, CEACAM6, SLC7A9, MME, CLDN16, PROM1, LAX1, RAB3D, SNAP23, ACTG1, LIN7A, C19orf48P, F11R,
F2RL1, ADCY10, EPB41L5, CSN1S1, KCNE1, FGF23, SLC2A5, GLB1, SCGB1A1, NT5E, ATP7A, SLCO1A2, TST, SNRNP40, RAB25, TECTB, PDZK1IP1, KRT19, SRC, SLC34A3, ATP8B1, RHD, CD164, STX4, SMUG1,
SLC5A2, SLC2A6, SLC39A5, PKD2, MFRP, CASR, SLC9A5, HFE, TCN2, CDX2, KRT18, WNK1, GJA1, EPS8, HOXD12, LANCL3, SLC9A6, PKD1, ENPP3, ZAN, PTCH1, RAB13, LDLR, GPBAR1, SP8,
CLCN2, CA4, TLR2, SNORA29, VCL, LTF, RBP3, MYO1A, SLC51B, CCL2, NOTUM, TUBA1A, NR3C2, GLS, FOXJ1, CYP7A1, PCDH15, SHROOM2, SLC26A2, CD46, CBL, KL, MUC6, SST, EPCAM,
CTNNB1, CCL20, CYLD, RLBP1, LLGL1, EEA1, RCCD1, SLC13A1, HEBP1, LPO, NPS, GAST, SLC9A9, GLS2, PCNA, ANK1, PYY, AQP10, TAC1, BSG, JAM3, NPPC, AQP9, FOLR1, SLCO4C1,
HBEGF, NSF, MUC7, STK11, ERBB2, SLC30A4, TNFSF13B, EDN1, CYBRD1, CLCN3, KIAA0586, MFGE8, AKT1, KRT20, MUC17, MARK2, ACTB, PLA2G1B, RHO, AP1M1, VAMP8, RSPO2, NECTIN2, SLC1A5, GSTA1,
CA7, SLC17A3, SLC12A7, EMX1, STXBP2, CD59, SLC12A2, TNNT2, CLDN5, SLC29A1, RAB5A, SLC26A5, SLC19A1, SLC39A14, SLC5A11, CASP3, IFITM2, ABCC13, BEST2, ESPN, GSTA2, SLC9A1, TCN1, CLDN15, PTH1R,
CLCNKB, TTR, TNFRSF11A, MYLK, ACTR3, SLC22A3, GSTA3, SLC26A11, EVX1, SIX1, CASP8, GSTA4, CXADR, ARF6, SLC14A2, CAT, DECR1, DLX5, SLC5A6, HOXA13, STX1A, LGALS7, P2RX4, INSM1, TRPV1,
AQP6, MMP2, CTSB, AMBN, NGFR, DUOX2, ICAM2, TLR4, ACE2, KRT8, AMELX, HAMP, STX2, RPE65, CA6, KCNQ5, ADRA2B, AMELY, CALB2, SLC22A5, TBK1, CD4, ENPP1, CLCN5, STXBP3,
SLC30A5, ATP2B4, MUC12, ATP2B1, FGFR2, TSPO, SLC22A15, YAP1, SLC60A2, AGTR1, GCG, FGF2, SLC52A3, GREM1, FMN1, LGR5, CLU, SP9, CLDN19, RAB11B, LEP, CD300LG, ATIC, SDC1, EFS,
IL6, LIN7C, ADGRG2, NPHS1, ZNF135, ESR1, GOPC, CTSD, ELP1, RICTOR, FUT2, TROAP, CTTN, MMP9, HGF, GUSB, MARVELD2, FOLH1, IYD, CDHR5, BMP7, FURIN, VCAM1, SLC22A4, IGSF5,
NGF, VEGFA, NCAM1, CAPN1, PHF13, SYCN, VAMP3, PLCB2, CRB2, LMAN2, CLEC2B, FLOT1, FBXW4, MORN1, SLC6A14, VWF, MECOM, CELSR3, SLC26A10P, DAB2, TREH, ITGA6, B2M, PIK3C2A, TJP3,
NES, P2RY4, MPP3, PKHD1, H1-7, SLC6A20, YES1, KIRREL2, HAND2, KLF10, ATP7B, CAV2, UGT1A6, AP2M1, FOXRED1, ST14, ELANE, RAB43, PRL, CDH23, MIP, PAX6, PPIG, ITGAM, POU4F3,
DVL2, ENOX1, LPA, WNT5A, MET, CRADD, NOS3, CD81, SLC44A4, RAB11FIP2, WHRN, ABCC11, SOD2, AARD, SLC4A8, NIN, LAMC3, CYP20A1, LAMP1, RAB27A, GLI3, HRAS, CTNNBIP1, SLC13A3, SLC6A4,
S100G, SYTL2, ITGAV, IL13, ARHGAP1, DAND5, MCAM, VAMP2, HSD11B2, CLCN6, CCL5, TFF3, GSN, RNASEH2A, LAMP2, NEDD4, SLC14A1, RAB10, SLC4A11, TLR9, KCNK5, AIF1L, SIX3, ACKR1, KCNK1,
HMBS, BGLAP, PKD1P6, PLAC1, NKX6-2, ACHE, NPPB, AMOT, FGF9, IBSP, TBX1, SDC2, ABCC12, CD2, RAP1A, ATOH1, SLC9A8, AXIN2, WRNIP1, NUDT21, GUCA2B, APOA1, FLOT2, VDR, RAB17,
ASCL1, CLDN6, SLC25A16, CD63, KCNA10, CD36, OSBPL6, RALGPS1, P2RX7, UPK3B, RAB27B, SLC47A2, KCNA1, CHRNA10, SAP30BP, ATP2C1, SEBOX, BDNF, TPD52, SLC36A2, DSP, JUN, TRPC3, PLAT, STAU1,
VANGL1, PRKCI, SYP, ROR2, KRT13, IGLV3-9, C1R, CDH5, SLCO2A1, TRIM37, VIPAS39, PTHLH, EXOC3, CHAT, SLC19A3, SNX18, PCDH11Y, SLC1A3, ITGB1, CHGA, PROM2, SLC5A1, CXCL10, OTOF, SHANK2,
DUOXA2, HSPA4, ADRA2C, BBS2, PLAU, PLEKHA7, KCNK6, BSND, PCDH11X, GUK1, BHLHA15, CHRNA4, CADM1, PGR, PTP4A2, TPM1, NUMBL, STRC, STRCP1, HOXA11, LMX1B, BYSL, NCF4, BEST1, SLC29A4,
WNT3A, ATP6V1A, DUOXA1, DCT, STAT6, FZD8, ENPP2, RHAG, RUNX2, LRPAP1, GRXCR2, SNRPF, NECTIN4, C3, FOXN2, CACNG5, ANKRD22, COCH, MMD, ABCG1, LSS, FUT1, KCNJ12, TP53, GGT2P,
PVALB, DUSP23, RAP2C, CTSS, SLC10A6, HOXA10, TGFB3, AGT, LEPR, FGF16, GRP, ANXA4, HBA2, SLC6A18, PIP, LMCD1, PTPRO, PROX1, MGP, YBX3, MARCHF7, CDKN2A, PHEX, SLC12A6, NTF3,
P2RX2, FSCN1, PALM2AKAP2, MCM8, SLC6A6, LPAR2, FGF17, ATP6V1B2, JAM2, KRT14, LGALS4, RERE, TECTA, ARHGAP17, LAMB2, MMP7, ADSL, HGFAC, HNF4A, WNT11, MAP2, MUC3A, INA, PDGFC, NEUROD4,
PTPA, MUC20, GJB6, SPTBN5, MELTF, SELE, TMEM67, CTNND1, TIAM1, CDHR2, INSC, SELENOW, RRH, AREG, ENO2, HAND1, RAP2B, POLB, KRT75, PKD2L1, TIMP2, PGRMC1, SLC22A20P, A4GALT, LALBA,
TGM2, THY1, TBX5, SLC3A2, EPB41, DUSP6, PDE5A, FZD3, M6PR, NF2, KRT5, SAR1A, ITPR2, CSF2, KIRREL1, SLC4A3, GJB2, CSN3, ADRA2A, ITGAL, GLUL, TBX22, EXOC5, BPIFA2, ATP2C2,
STC1, HLA-B, ATP6V1E2, PTPN13, CSN2, CXCL5, DLL1, GRB2, APOB, OVGP1, RAP2A, FOXL1, DMRT3, MKS1, CLDN9, APC, KRAS, UGT1A1, WNT3, GFAP, TRPC6, PLG, SLC13A5, CCT3, PODXL,
SLC8A1, CDH13, MYO9A, LGALS1, ERBB3, F2, TGOLN2, SEPTIN2, SLC2A12, RAB1B, CGNL1, USP10, NPY, PGM3, SDF4, IGF2R, DEFB4A, ANXA1, NRAS, DCTN1, PPCS, PRRX1, GOT2, SLC7A7, ASGR2,
LIN7B, RAB18, ARF3, ASGR1, RYR1, ROS1, NTS, AHR, IFT88, CTSA, JAG1, CPN1, ASIC2, INSR, OTP, KLK15, ESAM, ANXA5, DYNLRB1, CELSR1, WDR55, ARID3B, KCNA4, PDPN, ARHGEF1,
MUC15, RB1, FABP1, KCNJ15, AFP, CAV3, LCN2, ADCY6, MARCKS, MPZ, P2RY6, ITGA3, SCARB2, EPHA4, IGFBP2, MERTK, RNF112, APOLD1, ETV3, ATP6V1G3, SELL, USF2, SPON2, MAF, CEMP1,
IQGAP1, HPGDS, CLIC4, PTGER4, CD68, ITGB5, AURKA, L1CAM, CYP4Z1, TRPM7, NAA15, MGAT4C, DHX29, KRT4, ATP6V0A2, CHRFAM7A, GPAT3, CPSF4, CASP9, NUMA1, PTPN11, DNTT, FOS, TBP, FOXP2,
FADD, MMP11, CA1, SPRY1, TBC1D9B, GALNT6, VPS33B, C1QTNF5, SLC19A2, UBE2S, ADA, ERBB4, SEPHS2, TIMP1, ELMOD1, SPINT2, CDX1, F3, GHRL, PLAC8, KIFC3, ACR, BLM, MS4A12, LMO7,
HSPA8, VMAC, NAPA, KCNJ2, CD24, SIX4, G6PC1, MLPH, TMSB15A, CYS1, SLC4A5, ARHGDIA, ADAM17, SPARC, CLCNKA, HSD3B1, SLC35A2, MEGF11, RBSN, CLDN10, MUL1, PTGS2, FGFR1, AR, TNC,
TBX4, ADCYAP1, ABCC5, SHBG, CCDC34, HMGCR, MMP1, PLBD1, C1GALT1, SLPI, MMP3, PTPRQ, CILK1, EPHB3, PGF, ALX4, PTEN, MAPK14, PCSK7, IRF6, SPINT1, TGFB2, NOG, PAFAH1B1, ATR,
KCNE4, PRRC2A, SGSM3, DCHS1, PRICKLE2, CD320, SOX9, NR1I2, FUZ, UBE2K, CP, TRPC1, LPAR5, FLRT3, AMH, TSLP, B3GAT1, IL11, MS4A8, CYP2B6, TRPM4, HJV, KCNJ16, CORT, SPA17,
DCX, RFNG, RAP1B, ENTPD2, SLC2A7, SNTN, CYP3A5, ST3GAL1, ABCC10, MST1
